Organism: Homo sapiens
Source: Enrichr library DisGeNET
Set type: genes associated with a disease
Resource: https://www.disgenet.org

Genes (164):
ABCC8, ACTA1, ACTA2, ACTC1, AMER1, ARHGAP31, ARID1B, ARSD, ARVCF, ASXL1, ASXL2, ATIC, ATP6V1E1, B3GALT6, B3GLCT, BCOR, BMPR2, BRAF, CCBE1, CCDC22, CCN1, CDC45, CDH11, CDK13, CEP290,
CEP57, CHD7, CHST14, CITED2, COL4A1, COMP, COMT, CREBBP, CYP1B1, DGCR6, DHCR7, DMD, DMPK, DYNC2LI1, ECE1, EFTUD2, EP300, ESCO2, EVC, EVC2, FBN2, FGFR1, FGFR2, FKTN, FLNB,
FOXC1, FOXE3, G6PC3, GATA4, GDF1, GLI1, GP1BB, GPC3, GPC4, GPC6, GPX4, GRM5, HCCS, HIRA, HRAS, HSPG2, IL18, JAG1, JMJD1C, KANSL1, KAT6A, KAT6B, KDM6A, KIAA0586, KLF13,
KMT2D, KRAS, LETM1, LMNA, LONP1, LRPAP1, MAP2K1, MAP2K2, MAPK3, MASP1, MED12, MEIS2, MMP21, MSX1, MTHFR, MYBPC3, MYH6, MYH7, NAA10, NEK9, NELFA, NEXN, NFIX, NKX2-1, NKX2-5,
NODAL, NOTCH2, NPHP3, NRP1, NSD1, NSD2, NTF3, PCSK6, PEX19, PHGDH, PIGA, PIGN, PIK3R2, PITX2, PITX3, POR, PQBP1, PSD, PTEN, PTH, PTPN11, RAB23, RBM8A, RIT1, RNU4ATAC,
RPL27, RPS17, RPS19, RREB1, RTN4, SALL4, SEC24C, SEMA3E, SETBP1, SHOC2, SLC19A2, SMARCE1, SMN1, SNAP25, SNRPB, SPECC1L, STK4, STRA6, STX18, TBX1, TBX20, TBX5, TLL1, TMEM260, TRAIP,
TTN, TXNL4A, UBR1, UFD1, UPF3B, USP9X, VPS33B, WASHC5, WNT1, XYLT2, ZDHHC9, ZEB2, ZIC3, ZMPSTE24

Gene set: Atrial Septal Defects
